Organism: Gallus gallus
Source: Gene Ontology annotations
Aspect: biological process
Evidence codes: IEA electronic annotation

Genes annotated directly (2):
- PROX1 (prospero homeobox 1): involved in, IEA
- MYLK (myosin light chain kinase): involved in, IEA

GO term: aorta smooth muscle tissue morphogenesis
The process in which the structure of the smooth muscle tissue surrounding the aorta is generated and organized. An aorta is an artery that carries blood from the heart to other parts of the body.
Identifier: GO:0060414
Parent terms: is a muscle tissue morphogenesis; part of aorta morphogenesis; part of smooth muscle tissue development
